# IRF1_ENCODE

Organism: Homo sapiens
Source: Enrichr library ENCODE and ChEA Consensus TFs from ChIP-X
Set type: target genes near binding peaks of a transcription factor in ChIP experiments

Genes (263):
DCTN4 SOCS1 PSMA2 XRN1 COQ4 LOC100132356 SNHG7 COG5 GMPR GPATCH3 ZDHHC14 TNFRSF14 DYNC1LI1 SLC25A37 DNAJB4 ATF7IP HEXD MUC1 FAM111A TXNDC9 CASP8 SSR4 CMPK2 UBFD1 H2AC17
IFT70B H2AC13 HDHD2 ATG2B SPRYD4 RALY SNORD25 SP5 PSMG4 LSM6 APOBEC3C WDR25 SNHG1 KLHDC3 RAB5A RFX1 IFI35 MIR4258 DDX3X SCAF4 HINT2 B2M FLT3LG BAK1 MOV10
ANKRD13A CASP7 H4C5 MBOAT7 PSME1 CCRL2 BRCA1 TRUB2 PTPN2 ELOC HMGN4 PRR14 CARINH ATP23 NAMPT MED15 POU3F2 LRG1 USF1 MT2A TMED7-TICAM2 SHFL SLC31A1 VAMP5 XPO6
DUSP10 PARP12 TNNI3 ANKRD53 MCCC2 EIF2AK4 CLTC SMARCA5 DNM2 MDK CYTH1 ERAP1 ZNF204P ZNF646 LRRCC1 STT3A GDI2 MIR320A PCNA-AS1 WARS1 DGLUCY JUN USP33 RNF32 PARP9
CYCS ZC3HAV1 NRIP1 LOC728743 ELK4 PHTF2 CDC45 SEC22B SLC12A5 NFIA WBP4 TBP PATL1 MPV17L2 RHOBTB3 FBXL5 PLSCR1 NME1-NME2 PSMB1 PLK4 HNRNPUL1 RAB5B APOL2 STAT5A KDSR
GUK1 POLR3D MIR92B COX7B MIR4646 TDP2 PAFAH2 CKS1B NUB1 STX17 H4C2 SP2 SNORD101 SNORD27 B3GALNT2 PRR11 SLC43A3 SMARCAL1 LOC389705 EARS2 WEE1 DNAJA1 SRSF4 MSTO2P PSMA3
RNF32-DT NKAPP1 PPP2R2A SLC25A22 RPS12 UBE2L6 DNPEP IDH3G TRIM21 TERC MX1 FAH TMEM60 ISG15 PSMB10 PARP14 SAMD9 NBR2 PSMA5 SSBP1 FER NBN STRIP1 DUS4L GGPS1
STAT6 APOL6 SNORD28 SKA2 DTX3L TTC32 CREB1 H4C8 SEC23B ZNF668 SLC17A5 LIG3 G3BP2 IRF2 USP42 SRGN H2BC17 ARID4B MRPL32 STAT2 SP140L LTAP1 MIR3188 RBM43 CNOT8
SSX2IP TNRC18 ANKRD37 EIF5B ZNFX1 NR6A1 RNF149 APPBP2 FANK1 NME6 H2BC13 PSME2 SLC3A2 OGFR NIPSNAP3A RNF31 ZFAS1 TMED7 FKBP15 SNORD12C ST7 YWHAG WDR74 H3C10 TMSB10
MIR638 OGFOD3 UBAP2L TRIM38 IFI6 DHPS MEA1 FOXP1 MIR4738 HSDL2 TNFRSF1B LCMT1 STAT1 H2AZ2 UNK IL17RC SNORD26 EXO1 CHD8 ATP6V1E1 TRIM56 GNB4 LMNA SHC1 PSMB8
ZNF280B SIAH2 ACOT13 UFD1 RAB10 JUND MSRA LMBR1L TSEN34 NOCT RBCK1 LOC554206 NME1
